Set: 16627760-Table1a
Species: Homo sapiens
Database: Harmonizome dataset GeneSigDB Published Gene Signatures
Study: PMID:16627760
Link: http://genesigdb.org/genesigdb/signaturedetail.jsp?signatureId=16627760-Table1a
Set type: PubMedID
Association: gene-PubMedID associations by PubMedID of publication reporting gene signature
Measurement: association by data aggregation

Genes (31):
POLD1 IGHV3-7 SNN TTLL4 TRIM21 PDLIM2 CD8B KLHL11 DHX58 LMNB1 CASP8AP2 BAIAP2 PALMD ASF1B ESPL1 MRGBP TNFSF13 TCL6 ZCCHC24 CA12 MRPL28 INSM1 DDX60 EHMT2 CNR1
FBN2 ZSCAN12 JAKMIP2 ANKRD40 TMEM131L ZNF135
